Organism: Homo sapiens
Source: Harmonizome dataset GeneRIF Biological Term Annotations
Set type: biological term
Association: gene-biological term associations from literature-supported statements describing functions of genes
Measurement: association by literature curation

Genes (77):
GNMT, TYMS, TCN2, FTO, MTHFR, TP73, MTHFS, TFAP2C, MTR, ADIPOQ, NRF1, MTHFD1, FTH1, CDH1, ABCC1, DYNLRB1, APC, PCBP1, PEMT, CD320, FOLR1, SLC19A1, MTHFD1L, SHH, KDM1A,
MLH1, SLC46A1, CRISPLD2, ABCC3, FOLR2, NFKB1, CDKN2A, GGH, BHMT, TFAP2B, TP53, CBS, CRP, RHOA, TAS2R38, CDX1, ATIC, PON1, RARB, KRAS, ABCG2, MAPK14, SP1, VDR, CERS6,
MTRR, ESR1, SHMT1, SMUG1, GART, SHMT2, RAC1, RFC1, DNMT3B, MAT1A, CCL2, NOS3, PGR, ALDH2, FPGS, MGMT, TFAP2A, PEG3, DNMT3A, CRISPLD1, FOLH1, CDX2, VHL, ABCC2, SLC19A2,
DHFR, IGF2

Gene set: folate
